Gene list: GOBP_ACTIVATION_OF_GTPASE_ACTIVITY
Species: Homo sapiens
Database: MSigDB 2026.2.Hs, GO biological process
Description: activation of GTPase activity
Exact source: GO:0090630

Members (21):
ABR APC2 ARHGAP42 ARHGEF16 BCR CCDC125 CORO1C ECT2 MTSS2 RALGAPA1 RALGAPA2 RALGAPB RANGAP1 RASGRP1 RHOG SCRIB SIPA1L1 SYDE1 SYDE2 TBC1D7 TSC1
